# PMC5402749 F1

Organism: Homo sapiens
Source: Enrichr library PFOCR Pathways 2023
Set type: genes read from a pathway figure of a published paper
Resource: https://pfocr.wikipathways.org/

Genes (12):
- CYLD (CYLD lysine 63 deubiquitinase)
- TAB2 (TGF-beta activated kinase 1 (MAP3K7) binding protein 2)
- TAB3 (TGF-beta activated kinase 1 (MAP3K7) binding protein 3)
- RIPK3 (receptor interacting serine/threonine kinase 3)
- TRAF2 (TNF receptor associated factor 2)
- CASP7 (caspase 7)
- FADD (Fas associated via death domain)
- CASP3 (caspase 3)
- CASP8 (caspase 8)
- TNF (tumor necrosis factor)
- RIPK1 (receptor interacting serine/threonine kinase 1)
- MLKL (mixed lineage kinase domain like pseudokinase)

Study: PMC5402749
